Organism: Homo sapiens
Source: Rat Genome Database disease ontology annotations
Further genes annotated only to more specific terms: 5862
Evidence codes: EXP inferred from experiment

Genes annotated directly (1):
- BAP1 (BRCA1 associated deubiquitinase 1): EXP from CTD PMID:21874003

Disease: Nevi and Melanomas
A collective term for the various types of nevi and melanomas.
Identifier: DOID:9005825
Parent terms: is a Neoplasms by Histologic Type
Child terms with annotated genes: melanoma (5847); Nevus (66)
